microRNA set: alpha-actinin binding (GO:0051393)
Species: Mus musculus
Database: miEAA, GO Annotations indirect mature

microRNAs (38):
mmu-miR-466i-5p mmu-miR-362-3p mmu-miR-495-3p mmu-miR-717 mmu-miR-27b-3p mmu-miR-129-1-3p mmu-miR-27a-3p mmu-miR-466d-5p mmu-miR-3473c mmu-miR-150-5p mmu-miR-340-5p mmu-miR-653-5p mmu-miR-3083-5p mmu-miR-329-3p mmu-miR-466k mmu-miR-324-3p mmu-miR-124-3p mmu-miR-1929-5p mmu-miR-26a-5p mmu-miR-146a-5p mmu-miR-30e-5p mmu-miR-1981-5p mmu-miR-3473b mmu-miR-5125 mmu-miR-466l-5p
mmu-miR-3110-5p mmu-miR-129-2-3p mmu-miR-5127 mmu-miR-3064-5p mmu-miR-3085-3p mmu-miR-223-3p mmu-miR-3097-3p mmu-miR-362-5p mmu-miR-153-3p mmu-miR-1896 mmu-miR-1192 mmu-miR-1971 mmu-miR-3094-5p
